# Rb-E2F complex

Organism: Rattus norvegicus
Source: Gene Ontology annotations
Aspect: cellular component
Evidence codes: IBA biological aspect of ancestor; IEA electronic annotation; ISO sequence orthology; ISS sequence or structural similarity

A multiprotein complex containing a heterodimeric E2F transcription factor and a Retinoblastoma (Rb) family member. This complex is capable of repressing transcription of E2F-regulated genes in order to regulate cell cycle progression.

Genes annotated directly (3):
- E2f1 (E2F transcription factor 1): part of, IBA; IEA; ISO
- Rb1 (RB transcriptional corepressor 1): part of, ISS; IBA; IEA; ISO
- Tfdp1 (transcription factor Dp-1): part of, ISO

Identifier: GO:0035189
Synonyms: retinoblastoma-E2F complex
Parent terms: is a RNA polymerase II transcription regulator complex
